Organism: Homo sapiens
Source: Harmonizome dataset Pathway Commons Protein-Protein Interactions
Set type: interacting protein
Association: protein-protein associations from low-throughput or high-throughput protein-protein interaction data
Measurement: association by data aggregation

Genes (60):
AEBP2 ANKEF1 APEH BRD4 CAND1 CARS1 CCNL1 CCNT1 CCNT2 CDK9 CENPL CPSF6 CRMP1 DIP2A DNM1L DOCK1 ELMO1 FAM9A FGD5 GNA14 H2BC11 H4C6 HMGXB4 HNRNPA2B1 HSPA4
INTS13 KARS1 LARP7 LIAT1 LUC7L2 NFIX NHP2 PAWR PPM1G PPP2R5C PRPF38A PSMC1 RANBP6 RO60 RSPO2 RSRC1 SEC24A SHMT2 SLFN12 SLU7 STAC3 STAT1 SWAP70 TAF1A TP53
U2AF1 UBC UBE2I VPS26A VPS29 WAS XPO7 ZCCHC17 ZFTRAF1 ZNF451

Set: JMJD6
jumonji domain containing 6. This gene encodes a nuclear protein with a JmjC domain. JmjC domain-containing proteins are predicted to function as protein hydroxylases or histone demethylases. This protein was first identified as a putative phosphatidylserine receptor involved in phagocytosis of apoptotic cells; however, subsequent studies have indicated that it does not directly function in the clearance of apoptotic cells, and questioned whether it is a true phosphatidylserine receptor. Multiple transcript variants encoding different isoforms have been found for this gene. [provided by RefSeq, Jul 2008] (NCBI Entrez Gene Database, 23210)
Link: http://www.ncbi.nlm.nih.gov/gene/23210
